protein/peptide modification: decreased (N-benzyloxycarbonyl-L-leucyl-L-leucyl-L-leucinal)
Saccharomyces cerevisiae S288C, Saccharomyces Genome Database phenotype annotations

Parent terms: is a protein/peptide modification: decreased

Genes whose perturbation gives this phenotype (4):
- DIA2 (DNA-binding SCF ubiquitin ligase subunit DIA2): null, classical genetics, decreased ubiquitination of Cdc6p in proteasome-inhibited cells PMID:23129771
- UFD2 (ubiquitin-ubiquitin ligase UFD2): null, classical genetics, Mps1p ubiquitination is significantly impaired relative to wt in mutant cells treated with a proteas PMID:22045814
- MOT2 (CCR4-NOT core ubiquitin-protein ligase subunit MOT2): null, classical genetics, polyubiquitination decreased in the presence of proteasome inhibitors PMID:19346402
- TOM1 (E3 ubiquitin-protein ligase TOM1): null, classical genetics, decreased ubiquitination of Cdc6p in proteasome-inhibited cells PMID:23129771
